Gene list: Bone marrow_CT2_basophil
Species: Homo sapiens
Database: Harmonizome dataset HuBMAP ASCT+B Annotations
Link: http://purl.obolibrary.org/obo/CL_0000767
Set type: cell type
Association: gene-cell type associations from curated genetic association studies
Measurement: association by various assays and literature curation

Genes (7):
CLC, CPA3, GATA2, HDC, IL3RA, IL5RA, MS4A3
